Regulator: MYC (MYC proto-oncogene, bHLH transcription factor)
Organism: Homo sapiens
Source: RegNetwork (part 1 of 2)

Targets (4926):
WEE2-AS1, KDM5A, SMIM10, NUP62, ZAR1L, FAM193B, FKBP2, NFYB, ZNF696, TADA2A, UTP11, EARS2, AP2S1, EEA1, FKBP5, CCDC85C, NDUFB2, ADIRF, CD2AP, SYCE1L, KLK8, GALC, BCL2L12, PYCR3, MTHFD1,
DPEP1, ZPBP2, SCFD2, UBAP2, FAM124B, JUN, RUSC1, GLS2, SELL, POLI, ESRRA, MRPL41, HCFC2, TUBA1A, CENPM, IL1RN, IFITM3, MCM8, GPR108, SNORA77, VPS26C, SLC39A13, PDE7A, SNORA48, SFXN1,
TMEM256, ARL17A, UCHL3, PWWP2A, FASTKD3, RAB30, FAAP24, NALF2, PHC3, CREBL2, ANGEL2, KBTBD8, FNBP1, PACRGL, PSENEN, TMEM132E, GALNS, MIR18A, LIPC, SART3, LINC01089, FNIP1, FAAP100, ABHD1, CYB561D2,
KCNG1, KHSRP, ZNF460, HEMK2, DRC4, MMP2, DHRS4-AS1, ZNF800, PGF, DALRD3, HS3ST3B1, SLC26A4, GDNF, TMED1, INO80C, H2BC13, SLC25A6, FGF21, ARFGEF2, CIZ1, CD19, ISG20, PLP2, HERC1, SCLY,
RCC1, CPEB4, ITGA5, HSP90AB1, NKD1, BARD1, GSTP1, RMND1, RAD51C, HSD11B2, LOH12CR2, LINC00115, PRR12, TMEM91, NPRL2, SMAD3, PHF19, MST1, DPH2, RPL14, RSPO4, TRMT61B, TBX2, FUT6, PCF11,
HINT1, NOP14, HAGLR, PATZ1, HNRNPL, CIRBP, ADAT2, CTC1, MIR4514, PLAGL2, NIPAL3, EFL1, LMX1B, PCARE, PSMD10, ETFA, DGKH, ZNF767P, PTPN1, FMNL3, ZNFX1, NUDT19, AP3M2, PRMT1, TMEM123,
SPAST, DDX31, SMAD6, TMPO, FAM161A, PCDHA4, APTR, ATP1B1, PRPF40A, SPSB1, SNORA9, SRSF7, SEMA3B, BAG4, CNTLN, SNORD56, STK26, URB1-DT, ALDH3B1, ADCY9, GLP2R, PSAT1, AK2, SELPLG, HLF,
SLC39A14, HOTAIR, PREPL, COX10-DT, TNPO2, REPS1, ITPK1-AS1, AQP2, GART, CYTIP, ADNP, TCEAL1, PSD3, CEACAM1, CARNMT1, ATXN3, PA2G4, ITCH, ARL17B, ANKRD13B, SON, COMT, PMM2, SNHG32, MIR142,
ESF1, WHR1, UPP2, SLC5A11, PTPN7, ENTPD6, MAMDC4, SNORA41, CHID1, CLN5, GAB3, ZC3HAV1, SLC39A7, LOC642361, NAA50, MRGPRF, ACADSB, FABP3, AEBP2, RSPH9, LTAP1, INPP5A, TAS1R3, CPT1B, BTF3L4,
RPL15, MCM3AP, HNRNPC, DIO2-AS1, MATCAP1, FAM86B1, SNORD60, SPMIP3, ERMP1, ELP2, RAB34, POLR2E, STK25, PABPC1, MAGEA3, SRRM2, QKI, DBP, TBL3, LTA4H, SMAD2, G6PC3, KRT5, XXYLT1, GNPAT,
ERCC6, DCAF8, PGAP2, NFKBIA, CHP1, SGPP1, HSDL1, RSU1, SOCS2, CYREN, FAF1, PPP1R3D, UQCC5, NUP35, RGPD5, PHB2, DCAF11, PLEC, ZNF114, LOC400684, MAPK3, STIM2, HSPB9, GBE1, TMEM161A,
TBCCD1, PCP2, RFC2, CISD1, RRP9, RFX3, RAB11A, TUBB2B, SYT17, AMZ2, GLUD1, RABEPK, RBM15-AS1, NSUN5, MIR4470, C19orf25, RAMP2-AS1, PER1, NHLRC1, CDIN1, TSPOAP1, MRAS, TRMT44, RPL12, SLC44A4,
EMC9, SMARCAD1, PHKA1, BCL7C, PEX10, ORMDL3, NET1, NIBAN2, OSER1-DT, LONP1, ZNF565, IL15RA, C6orf62, SH3PXD2B, TPT1-AS1, FBXO33, FGF11, ZSCAN9, WDR90, MTHFD1L, DYNC1LI2, MRPL43, SYNGR2, ANTKMT, SCARNA20,
SNAP29, RPS27L, DNAAF5, SCAP, POLR1C, UQCC3, MYCBP2, RMC1, MIR3913-2, UTP14A, ZMPSTE24, MYO19, BMP4, MME, SPHK1, TACSTD2, TXNL4A, NSMCE2, SGK1, RIOK1, BCAS1, SNAI1, HNRNPF, LY86, POLDIP2,
CECR2, MIR4801, RXRB, SCOC, PPIF, PRDM16, ATM, SLC6A18, DNPEP, OSER1, KIF11, HOXA-AS3, ATXN7L1, CSAG1, SALL1, RSAD1, EN1, RLIG1, GALR1, BAG6, ANGPTL8, SLC20A2, SGTA, PIK3R5, HYKK,
ZNF608, UBN1, NUP214, MIR3127, ASXL1, SMPD2, TNRC18, TRAPPC4, CEACAM5, SNORD10, HPCAL4, ADRA2B, LHFPL2, VEGFD, ORAI3, HYAL1, HNRNPR, CEP72, TMEM256-PLSCR3, SNORA29, MAPRE1, SPRYD7, TXNRD2, BAGE, GSR,
RSPH10B, USP20, RAB21, LINC00668, TBX15, PIEZO1, ANAPC5, RPL28, GK5, RSBN1, SSB, HYCC1, SLC49A4, USP1, FASLG, TEX10, HDDC3, SLC12A9, YIF1A, SLC25A1, SULT1A4, CPLX3, LINC00303, PRRT2, SURF2,
PCSK6, THBS3, ZNF451, PCDHB1, MTAP, ARF6, ABCC1, ZNG1C, NACC1, MAFG, SNX2, RHBDD1, PTPRS, PARPBP, HERPUD1, KPNA6, PLEKHN1, UBFD1, AMZ2P1, MED20, CTSV, CRKL, TRAPPC8, DUSP2, PEX7,
B3GALT6, LINC00863, CEP250, VPS37B, SLC3A2, LOC93622, HES7, RAB37, MIS18A, TUBA1C, DFFA, DNAJC8, DHRS2, NDUFB10, MBD6, NETO2, PGC, BCL2L11, SLC35H1, PRPF40B, ACP5, TOP1, MELTF, INF2, LINC00944,
NDUFAF6, RPL10, PTOV1, STK10, TTF2, C2orf81, FBXW8, GCFC2, FAM78A, HSPA5, SNORA6, ACE, NUDCD2, CHCT1, AFG1L, DEF6, NOL3, FABP9, BOLA2, GATA1, POU2F1, GPI, SNORD93, LRRC3, TRMT11,
MYCL, CEP85, OR10A5, BCL11B, PPP1R10, MIDN, GSG1, TREX1, RNASEH1, SLC39A6, FRA10AC1, DHRS12, YTHDF2, NOTUM, UBXN10, KDM5B, GALNT7, IRF4, ZCCHC2, UCK2, DHCR7, FHIT, MEPCE, GPHN, TRIM27,
HCFC1, RANBP2, MRPL40, STARD8, SLC9A8, SNHG7, OTULINL, ZNRF2, NDUFB3, HOXA1, NAPSA, IL23A, MVB12B, SLCO4A1, CANX, MBLAC2, ACSF2, MIR4766, LRRC58, REXO2, WDR74, KLHDC2, PHF20, SLC25A11, MBNL1,
PHF1, ATF3, RAP2C, ARVCF, PDP2, ETFB, CENPK, TARS1, PIF1, BCAS3, ZNF580, FAM216A, MPHOSPH10, VPS9D1, MRO, KANK1, ERBB3, WNT10A, PAX8-AS1, NLN, OSBPL10, LAMA5, F8A2, DUSP1, QTRT2,
EGR3, MIR4479, CENPS, MYBBP1A, PCED1A, STX8, FLCN, ESD, SNORA84, HEIH, MIR3912, KLK1, ATG5, FKBP11, RAD23A, SHLD2, PSMG3, NME1, DUSP14, LIMS4, MYL11, MIR199B, CD63, SLC31A1, RTEL1,
RPUSD4, PTH1R, STK4-DT, PDK3, VPS36, ARL15, HNRNPA1P10, TUBG2, UBE2D3, LINGO1, MIR4740, LSM14A, SULT1A1, KIAA0586, RPF1, DDX19B, OR6K2, SFXN2, SEC23IP, HEXIM2, MAN1B1, E2F2, TUSC2, DIAPH1, PAFAH2,
TEX19, CTRL, ICAM3, LOC100506384, DCAF4, IL40, CDK9, TRIM55, ABHD17B, DRAP1, CFAP210, ANK1, TOR4A, TCFL5, SCAMP1, PTCH1, SRM, CD7, SRXN1, TRIM3, GAPDH, PIAS1, HSPA4, MAPK1, CHEK2,
CTXN1, KCNN4, BTG1, DECR2, SEMA3F, NOP56, ANP32E, GYPA, IFI44L, ODAD1, PLA2G12A, LOC100130987, ZNF367, TKFC, ZNF593, STK17B, RAI14, SNORD105, FLJ13224, OGT, DNAJA2, RAI1, PRR18, KRI1, POLH,
CKMT1B, SLC12A2, RNF126, JUNB, SURF1, SNAPC1, CDKN2D, STX18-AS1, CA8, PLET1, C5orf22, LOC100506990, DUS4L, LSR, TRDMT1, COX11, MET, FLJ37035, RCN1, SNRPA, DIABLO, LINC01270, SUPT3H, RRP7BP, ZPR1,
SH2D4A, UBE2Q2, ERGIC1, MIR548W, ENO3, JOSD2, UCP1, XRCC2, RNASEH2B, SYMPK, FEN1, KCNJ14, TTI1, SLC36A1, TCP10L, IGSF9, NFX1, GSS, GRK4, IGF1R, ACR, ARRB2, GTF2I, ADAMTS17, HPN,
SSX2IP, TUBA1B, OPLAH, GTPBP10, FZD9, PDZD8, HEATR5B, TRIP6, INTS4P2, TEX15, LOC440028, DAGLB, TMEM120B, NECTIN2, PLAGL1, CCNE2, TGFB1, NTRK1, OR52N1, TANGO2, ANKS6, SPAG9, DPM1, MINDY4, UTP18,
SETMAR, MYO1H, PRR7-AS1, PARS2, BLOC1S1-RDH5, ANGPT1, MAEL, CHAC2, PEX26, SERPIND1, GAK, SLC7A2, FGGY, IRS2, WNT2B, EFNB1, RAD54L, CENPN, MAT2A, EXTL2, SNORA62, SLC46A1, DCK, CMAS, GPRC5A,
C19orf73, POLR3D, MEX3D, USE1, TUBB3, DCAKD, ARHGEF25, MPHOSPH6, SMG7, ANAPC7, ACAT1, LNCOC1, ABCB10, PKP2, SNORD25, SDE2, KIF20B, SRL, WDR43, KDM4C, PRICKLE3, GATD1, STARD10, MSN, MAN2A2,
CENPBD1P, SNORD12, SMCO1, ALKBH8, C12orf43, WDR5, SCO2, H3C15, FALEC, AARSD1, SLC33A1, SURF6, RTF1, MIR4257, RPL21, TPTEP1, NAA38, RPP14, GBA1LP, INCENP, TCEAL2, TBX3, FAM131C, EGR2, RASGRP1,
RIPOR3, ZNF292, GNB2, PACS2, SLC38A6, ARHGAP45, SUB1, AVPI1, MATCAP2, MIR193A, SH3KBP1, HPS5, PSMG1, MAG, TMEM259, ZNF202, CKS1B, SNORD101, PLA2G4F, FLJ16779, RNF32, ATF7, PA2G4P4, PARP3, FGF6,
CHST13, TMF1, TBC1D5, CRLS1, CCNT2-AS1, DARS1, ADAMTS19, CBX3, GALT, UBE3C, MIR4741, NMNAT1, SNRNP48, TMEM126B, CTSA, NFIA, FOXD3, RPS19, CASP8, GTPBP3, MLEC, MIR4767, PPP1R14B, ALDH9A1, LOC100129046,
E2F5, IL13, SPRY1, SERBP1, TM9SF4, DPM2, UBE3D, LCMT2, DNAJC1, WFIKKN2, TBX6, DCBLD1, LINC00570, AZI2, CLCN7, EIF4B, FUT1, AGPAT3, VPS9D1-AS1, RRS1-DT, NR2C1, FAM163A, ABITRAM, SLC2A1-DT, HOXB7,
MTG1, RPS8, DBNDD1, SNORD47, ESRRG, PPP1R9B, SUPV3L1, TUBA4A, USP6NL, PSMA7, SNX30, ELOVL2, PECR, IFNGR1, SETD7, FECH, PMVK, SACK1H, ETV1, NACA, EEF1E1-BLOC1S5, RASA4, RTL10, SLC2A6, LOC100506023,
CORO1C, CSPG4P1Y, GRHPR, CENPV, MTFP1, CPEB2-DT, OGA, TRRAP, NPW, ZP3, LINC00910, PER3, STARD4, ENO1-AS1, MIR3176, ANLN, ATP6V1F, C1orf226, SLC41A1, LINC00487, ATRAID, TRMT6, ULK2, PPIA, COPS3,
EFNA5, BHLHE41, APBA3, FGL1, MIR17, AIMP2, ANKRD40, CASD1, EXOC3L1, KHNYN, GTPBP1, ABCA2, ARF4, FCMR, TMEM167A, NSMCE1, PIP5K1A, DNAJC5, MAN2A1, AMMECR1L, NDRG1, RPL9, TAF11, REXO5, LEPR,
KCNK5, SLC25A32, HIC1, SMC1A, ART5, OXCT1, ZNF556, ASS1, GALR3, RXYLT1, AMIGO1, SMPD4, SNAPC5, MMP9, MIR4647, EPPK1, MAGEA2, KCNQ5, DHRS4L1, ATPSCKMT, CD38, MFN1, REEP4, TRIB1, PPP6R2,
IMP4, OBI1, ARHGEF15, ABCA1, SNRNP40, NFE2, ZNF34, TPR, SLC43A3, TMEM120A, RPL13, GTF3A, EIF4E, RBM14, SAPCD2, ANGPTL2, PSMB7, AHSA1, KPNA3, FOXN3, CALM1, GSK3B, SLC25A22, HCN3, RABL6,
PTPRF, RSPO2, SNORD26, WASH2P, TSNAX-DISC1, ZFP36L1, DENND4B, ZNG1F, ZBTB11, GNG11, TBK1, PSMC6, CHRNB1, AGPAT1, NDUFS5, SLC38A9, UBA52, NUCLEOLIN, EIF2B4, CYGB, SEZ6L2, MPG, RPS9, TRADD, NOP53,
SLC35B2, CELSR2, NPTN, TXNRD1, KPTN, TAGLN2, SPEN-AS1, TEX46, GRM3, CIART, PRDX2, MIR1292, HOXA9, CHCHD7, SLC33A2, CRACR2B, FAM86B3P, FBXO32, MTF1, POU3F2, CXCR5, THRAP3, MECP2, UBB, LOC652276,
EN2, LRRFIP1, PRECSIT, MSH5, KLHL23, CROCCP2, GLYR1, JARID2, ABCF2, TFAP4, JMY, CREB5, RHOD, C15orf62, AMDHD1, SNORD80, TTC28-AS1, FYB2, LINC00963, PTGES3, AHCY, ZMYND8, BEND3, MAGEC2, MFN2,
PIP4K2C, PSMB3, ARFIP2, TRAPPC1, UNG, AMIGO3, TXNDC12, ARSG, CDK6, MIR4521, CXCL2, TMEM18, HEXIM1, YBX1, CAST, TBP, FAHD1, TRIB3, AKAP8L, ALYREF, THAP5, USP14, NAB2, AGTRAP, LMNB2,
NPIPA1, YPEL5, ABCA15P, MIR3652, IKZF3, CREB1, TIMM8A, DENND2D, BIRC5, RPS6KA2, KCNN1, ACVR2B, FXYD1, HOMER1, PRODH, PGP, ZPBP, PHOSPHO2-KLHL23, RNF225, NUP153, CBX5, MIR3143, MDM2, STK4, BARHL1,
THBS4, LRRC45, MIR1207, RAC2, TMEM80, TSC22D4, NDUFS6, EIF3B, PIAS3, TRMT112, TRIM46, KIFC1, MARS1, ZBTB10, KCNJ3, HAP1, FOSL1, TMEM212, PFKL, NFKBIB, MIR124-3, ASB16-AS1, RARB, CRIPT, ATG16L2,
MIR760, MYCBP, LIAS, USPL1, GPER1, RPS18, RNASEH2B-AS1, SHMT1, ALOX12-AS1, ARID1A, CFL1, ELAVL3, XK, LOC100289361, LHX3, ZNF239, LMBRD1, PRAME, TRAF3IP2-AS1, IL2, GGA3, CCNA2, PPP1R7, WDR46, DDX54,
NDUFA11, TASOR2, SERPINE2, MTOR, MIR4674, PTP4A1, HNRNPK, SLC25A26, XPO5, LYL1, SYNJ2, VSNL1, MAP1S, MIR1915, PIBF1, PNISR, TMEM64, BSG, ERN1, SAFB2, SDF2, TOPBP1, MXI1, ASH1L, EPS8L1,
HENMT1, BLZF1, IL17RC, CCN4, WFDC21P, ENPP2, KRT75, NAPA, APP, PALLD, CDC16, EIF5B, CCDC66, CHD3, NOP2, FLT3, PLTP, PRORSD1P, CELF1, SLC2A4, FDX1, TRIM33, TBC1D31, LRRC61, ANKRD37,
INSYN1, ABHD16A, EXOSC2, EIF5A, ZNG1E, LIN7B, TUG1, ATF1, RHBDD3, GPC2, PICSAR, ZNF462, RBM18, NXT1, FGF8, TMEM243, APOA5, ARL6IP5, FFAR2, HBA2, NAA15, COL6A2, PCCA, SSR3, FAM124A,
DDX42, RBM3, PROC, SLC35C1, ZIC1, MAPK12, MTR, ACBD4, FABP5, FAAP20, ZNF815P, PITPNB, CLK2, SNHG28, SLX1B-SULT1A4, MIR19A, PIAS2, CNNM1, GADD45B, TGFB2-AS1, SNRNP25, CELSR3, CLTC, SAMD8, PRDX3,
CBFA2T3, ATOSB, PUS7L, PTEN, FAM90A1, CDKL1, USP2-AS1, ARHGEF10, CCDC51, CBARP, RSPRY1, MKS1, NR4A3, CST5, SLC25A39, ZNF274, AGPAT2, SIRT1, ANKRD46, SPATA21, FOXO4, RBBP4, PTHLH, COPS7A, ETNK1,
BIRC7, EPB41, PMAIP1, EIF2A, CLUL1, PKP3, ZNF512, TIMELESS, CCDC6, ATP5F1A, AJM1, RASA3, SLC7A5, FOXK1, SYS1-DBNDD2, WDR81, FIBP, MPP1, CCDC183, HECTD1, SC5D, RABEP1, ASB14, MAPK8, MAP4K3-DT,
PHPT1, MRPL52, SLCO5A1, DANCR, RNF4, XRCC6, TMCC1-DT, MIR92B, PCDHGA12, TMEM187, PCNA, SOAT2, USP11, LNX1-AS2, AHSG, GTF3C2, LOC283922, LINC01465, HOMER2, ENC1, MIR3154, CCNO, LINC01124, EIF4A1, ECPAS,
CDCA7, AMBP, TLCD3A, PRORP, PPRC1, DYNC2H1, FRY, BAZ1B, TDRD3, PPP2R2B-IT1, THAP7-AS1, GLT8D1, SYT7, ITFG1, NCBP2AS2, SIX2, LOC606724, TMCO4, CHST3, NUTM1, INSIG2, PRKCSH, SPTBN4, ASMTL-AS1, IRF2BP2,
LOC100272217, ENPEP, TMEM129, MSH2, SNRPE, EMP3, SIM2, RIC8A, ARSB, TGIF2, TASP1, IL2RG, GEMIN4, BRD10, TNRC6B, SLC35D4, SEMA6D, ARMC6, DYRK1B, PACS1, RBM15, FUT3, CBFB, TALDO1, ABCD1,
ING1, RPEL1, DHX33, PPA1, SDHAF4, RPS5, SH3RF3, VHL, LINC02908, RPS24, SLC25A10, KCNN3, ITIH2, FAM86EP, MRPL15, SEMA6B, PLK3, ACTL8, MZF1, COQ8B, TNFRSF10A, SRSF2, AVP, FDXACB1, FKBP1B,
TMEM89, CNOT4, SUN5, ASAH1, FASN, MRPL23-AS1, COQ4, CLN3, MRPL35, NR1D1, TMEM87B, PPID, TBC1D4, MIR5008, BOD1, CYRIB, YIPF2, TRPC4AP, DOCK6, DEGS1, ZNF697, RAB22A, DBI, IRF3, GATA2,
PDE4A, ANKAR, SRI, GOLGA5, GFM2, PRDM10, MAN1C1, RPL31, HSPE1, CFLAR, CHRM1, CSNK2A2, MRPL23, MIR550A2, VPS45, CREB3L4, PREX1, DDIT3, MIR4441, EXD2, RAB3IL1, SNX33, GYG1, MTTP, SLC1A4,
SAYSD1, DNMT1, FRMD1, RAB27A, CARF, LPIN2, ACAP3, TRNT1, CATSPERD, ZBTB17, CNTROB, SCRT2, PHF10, GAPT, SDF4, SNORA26, HIF1A, MAP2K7, GALNT18, TRAFD1, ST6GALNAC4, HMGN2, FUNDC2, SMIM20, KIDINS220,
KATNB1, SLC37A3, PMS2, LINC00319, NOP16, MEF2D, RNF227, TNFRSF21, DQX1, CEBPA-DT, TRMO, MAP4K3, ALAD, LIN54, TPSAB1, DDX21, GPRC5C, CMTM7, LOC100506730, CCNB1IP1, STAT5A, MIR675, PALS2, STAR, KDM6B,
PMS2P3, QTRT1, CDK2, PTPN2, SNORA64, FGF9, TERT, MCOLN1, SNORA67, SERP1, NOM1, RGS7, ILK, POLR3H, GXYLT1, SLC16A6, RABGGTA, TP53RK, MIR3193, MMAB, WDR89, RARA, MRPL30, SOD1, POLR1H,
BAGE4, NAT10, RTEL1-TNFRSF6B, MCTS2, AMIGO2, PFN1, EIF3K, PCGF2, ELF3, SEC61B, TSC22D1-AS1, KIF9, PWP2, ZBTB24, PTGES2-DT, BFSP1, DRG1, ARHGAP20, HDAC2, TCF7, ATP1A1, ISM2, EPB41L4B, BUB3, TLNRD1,
POLE3, BMP7, RO60, ANKMY1, POLR1E, MGC12916, NCBP2, MTARC1, RNF44, ESRP2, PARP10, SEPTIN10, DMTF1, DGAT2, RETSAT, VARS1, BCAT1, MKLN1, SLC38A7, RPS16, CNDP2, F11, OPTN, ZFPL1, MBNL1-AS1,
STOM, GGTLC2, KIF26B, WNT10B, MCHR1, PCCB, CAMKK1, PROM1, SRP68, ZNF775, MIR425, ACHE, SF1, RANBP3, DLL4, MIR3675, TMEM50A, BAG2, RHOA, SULT2A1, VEGFB, FAM3C, GLA, MT1A, CACNG3,
BPTF, DIS3, FLII, CABLES2, SNHG1, SLA, ANP32B, ATP8B2, MIR27A, HSPA9, TGFBR1, CCNT2, ID1, EZH1, FOXJ3, CSF2RB, MAGOH, PRRT3-AS1, ARPP19, ALG3, ITGA6, ILF3, DPY19L2P2, IMP3, MICALL1,
LAMB2, JPT2, MIR4736, EIF5A2, ARHGEF3-AS1, POLM, FOXRED1, TLCD1, DNAJC27, SMARCD1, IKBKG, RPL13A, LAPTM4B, NTPCR, LOC554206, DHDDS, TMEM250, FZD7, TSNAX, GNGT2, ATP5MK, RPL22, C11orf68, ZFAS1, SEC23B,
MRTO4, MLANA, LOC100507557, CCT8, MATR3, ELL, VAPA, CREM, RSL1D1, MZB1, COX20, B4GALT2, LEKR1, PRXL2B, ECD, ERI1, PHOSPHO2, PARTICL, REPIN1, RFESD, SPRYD3, MCM3, SPSB3, EIF4EBP2, TULP3,
TRAPPC2L, PPP1R9A, MCCC2, TEAD4, CPEB1, ARFGAP2, ARL10, GNL3L, RLF, PPP1R3B, FAH, HSH2D, NME1-NME2, ART1, BATF, RAMP2, ADPGK-AS1, ZNF771, GMPPA, NEK8, RPS23, DCTN3, OSGEP, DHX37, MIR4256,
PFAS, CDK5RAP3, SCARB1, PLK1, CRAMP1, RBFOX2, BCL3, TNPO1, PTGES, SNORD7, CA4, LGALS1, TMEM238, H2BC15, IPO7, ESYT1, RPS28, POC1A, UBAC2, LIMS1, ACADM, ATP6V0B, SPHK2, GMPPB, MIR4513,
MYNN, QPCTL, SLC61A1, AIRIM, IGF2BP3, STYXL1, WRNIP1, KRTAP10-6, MGLL, MC1R, LINC00689, SKIDA1, CAPZA1, LOC100506178, WDR75, C10orf95-AS1, TMEM143, TNS3, ZNF783, UBASH3A, ZNF668, PTPN6, DCN, ZNF142, CAMK2N2,
ZIC3, MSL2, PAX2, LRFN2, DDX47, PDE4DIP, KANSL1-AS1, ZBTB37, IGHMBP2, SFXN4, MYO16, CTSC, FOXH1, SNORD84, MIDEAS, GPAA1, SYPL2, RPL5, CCNT1, CT45A6, ACTN3, SLC9B2, LAMP1, WFIKKN1, DARS2,
APOH, ATG14, SCAF11, CYP24A1, MIR4498, SLC25A12, CLUH, PSMB1, LY6G6E, ADGRD1, CDK5R1, MYBL2, SPDL1, CALM3, TFRC, GARS1, ACOX3, PHB1, TMEM127, DVL2, HLX, CAHM, MRRF, ATP6V1G2, LYPLA1,
CFAP68, NCOA3, ZNF398, ACP3, POLG, HCG11, TMEM68, EIF3H, VCL, NOTCH1, SPATA20, TMBIM1, TBX21, ZNF490, RBM26, TMEM150A, PSMB5, EDN1, SNORD82, IGF2BP1, C5AR1, MEIS1, MIR1244-2, MIR20A, SPATA3,
ARMC5, NAGLU, SARDH, DUS3L, NUP37, PLSCR4, DGCR6, PRKAG2, SULF2, LOC145845, ACOT7, CCDC177, LINC02874, TIMM50, GCN1, RBBP8, CREG1, PEX11G, BBC3, UTP23, H2BC26, CAD, HOXB4, PRMT6, EXOSC1,
CHKB, ADAMTS3, CCND3, ZNF75A, SNORD88A, DENND11, INSM1, VAV2, MIR1538, RITA1, ERICH1, MIR92A1, APRT, RGS2, VSIR, CSF1, ARRB1, ENOX1, VMP1, HDAC3, MPC1, RBM25, LPXN, MFSD12, MIRLET7I,
TEX264, RAD51, DKC1, ENTR1, SLC25A21, SAMD10, HNMT, SYPL1, AGMAT, ALDH4A1, PTK6, HAR1A, ANKRD49, RNF19A, RBM4, MIR4297, CA5A, HES4, LMNB1, LIMS3-LOC440895, ALDH6A1, DEUP1, GDF9, STRIP1, GAL,
RPS27A, TAX1BP3, LRP3, CENPL, RRN3, LPCAT1, SLC2A5, AGGF1, PFKP, SUN1, RPL35, ATP6V0E1, UQCR11, ZNF839, SINHCAF, JMJD6, CFAP52, GEMIN7, ICAM1, P2RX7, FTHL18P, HAMP, HTATIP2, TM4SF5, WBP2,
KLHL17, ATF7IP, PSMD8, IDH3B, RMI1, PSMD6, ODAD3, LRRC59, CAMKMT, PCOLCE2, G3BP1, B4GALNT4, SNAI2, CDSN, CCDC124, ADGRB3, HRAS, MUS81, HS3ST3A1, TEX22, COX7C, GNL3, CCDC9, LEPROTL1, CYSLTR1,
TAF8, HM13, SRPK2, POLD4, BCS1L, LETM1, GPATCH11, FZR1, TXNDC11, SPARC, HERC5, HSPD1, ZNF304, LYPD1, MFSD11, ZNF3, GATD3, POP1, B3GALT2, MCCC1, PITPNM3, CPLANE2, PCYT1B, GPR132, HOXA3,
GNL1, PWP1, C4B_2, ZC2HC1C, PCID2, FILIP1L, MICOS10, ZC3H3, RFX4, ST6GAL1, ITPA, CIAO3, DDX10, TMEM33, VKORC1L1, MGST2, PSMC2, MYH7B, ZNF23, DGCR8, PCBD2, EEF1E1, AIF1L, SET, MEX3C,
GTF2F1, H2AC18, SWSAP1, PGAP4, SNRNP70, SPATS2, ZCWPW1, ACTL6A, QSOX1, HLA-A, EDRF1, NADK, ITGB3BP, ERGIC2, JKAMP, TMEM63B, TESK2, TMEM263, CTAG2, PRR13, NDUFB2-AS1, KLF16, SPI1, IPO4, OLFM2,
ASMTL, CNKSR3, SLC2A4RG, CEP120, TTC3, TIMM21, SOD2, HAPSTR1, ZNF318, U2AF1, SLC28A2, MYC, SMIM12, ALG1, ASB2, P3H4, MAGI3, MTERF1, SNORA50C, METTL1, CDK4, NSD2, RPL18, FBXO27, EGFLAM-AS4,
LINC00589, SPATA24, IL6, NDUFA2, NDUFAF4, CARD14, KGD4, TAP2, MIR770, FUT2BP, TBL1X, STMN4, ZSCAN12, MFSD1, ST3GAL3, NOB1, TRPM5, EEF1D, BDNF, MIR141, LZTR1, KLHL21, USP37, SLC25A33, SHISA8,
SNIP1, MRE11, OSM, RHBG, SSU72, ATG13, EBLN3P, CDC25C, IFNA1, PRMT2IP, PIWIL4, TMEM147-AS1, PREP, SNRPB2, SLC31A2, FRAS1, RBM15B, HELT, FRAT2, TGS1, SOCS2-AS1, NBR1, NAGS, ARHGEF3, ACTRT3,
NOL8, ROBO1, CUTA, SCML2, LIMD1, BAZ1A, TUBGCP2, GPSM2, EME2, SCN5A, ANKRD45, PDK2, HMGA1, GDI2, URB2, CACTIN, KCNH4, ACVR1B, ZNF85, EEF1A1, PLEK, TRIP12, NPM3, PPP1R3E, SLX1A-SULT1A3,
RPS21, MIR191, UCHL5, STEAP3, TGFBRAP1, SEPHS2, CXADR, CDK5, CCNB1, CARS1, DLG2, RNPS1, BOLA3-DT, HNRNPAB, CXXC1, HBG1, EME1, FN1, RGS16, PSCA, CD79B, FPGS, CCAR1, PDCD10, ACSS1,
PALM3, LTV1, MIR17HG, STX2, EMC1, HLA-G, AKR1A1, TCF25, AP3M1, MTFR1, PRRC1, SMIM30, CIP2A, XRCC4, UBE2R2, COMTD1, EZR, CNTN2, PPARGC1B, SCARNA2, MIR4710, MVK, ZIC4, CARHSP1, OIP5-AS1,
EIF2S1, DIMT1, TRIM44, SNORD19, SCRIB, STT3B, ZC3H10, TAF6, AGPS, DCTN5, ACTN2, SCARNA16, MIR4659B, PUS3, LAIR1, RABL2B, SLC66A3, NECAP2, AIDA, MIMS1, RPS15A, CD320, CEP83, PTGS1, YPEL1,
KIRREL2, BRD9, VAMP8, COA4, ANKRD36, IER2, MRPL24, METTL3, PFDN2, SENP8, CWC25, ADGRG1, GAS5, TCF12, ZNF444, LRPPRC, NOP58, FTSJ3, PTPMT1, DOHH, PAX6-AS1, FLJ36000, YBEY, FAM86JP, TAL1,
PSMD14, KDM4B, FEM1C, TCEAL8, NAT9, PLA2G4A, TNFRSF8, LINC00304, PIGF, TBKBP1, TRPM7, SDCBP2, ZNF581, TRIM47, GC, SYT14, LSM4, ZZZ3, HIRA, XBP1, CNST, SIK3, ENOPH1, CMIP, MIR1293,
JAKMIP1, TBCEL, MTUS1, EEF1AKMT3, MMP8, FASTK, GUCA2A, CCNH, HOXC12, MIR636, PRDX1, GPBP1L1, ZNF605, UBE2V1, PPP1R12C, POLD2, NAPA-AS1, SNX1, FOXJ2, SNORA14B, PDPR, TENT5B, MBD4, MSH5-SAPCD1, TFR2,
EP300, ABR, TEPSIN, LY6K, PCIF1, ZNF644, WDR4, CMC1, SEPTIN9, SYNCRIP, FAM217B, EBNA1BP2, MKNK1, CGREF1, GAREM2, TAFA5, GMDS, ORC4, GSTZ1, ADGRL1, AKR1C3, VWA2, CDH23, PARD6B, FAM156B,
DNAJC12, RNMT, MICOS10-NBL1, SNORA10, YARS1, PUS1, CELF6, SLC6A15, LINC01134, PYCR1, KPNA4, SEMA7A, CCDC12, PTBP3, SYNGAP1, MIR5090, PLA2G6, LOC100288846, ORAI2, SNORD104, UFSP1, CDKN2B-AS1, ATG9B, PCM1, CDC25B,
COL4A2, SMARCB1, PPM1D, DAXX, TUBB1, GPR176, C1QTNF1-AS1, RDH5, RNASEH2A, USH1G, MTCL2, KLK10, UHRF2, ZBTB7B, FAM99B, ZNF740, STPG1, QSER1, RPL10A, ENG, GATA4, DNAJB9, BIVM, FANCD2, RNF213,
ASH2L, COXFA4L2, STRAP, XPOT, CEBPA, PSMC3, STAT3, SPRYD4, ANKRD30BL, GAREM1, SLC26A10P, CCDC169-SOHLH2, LSS, LCN15, ISOC2, VMA22, COMMD3-BMI1, NDUFV3, S100P, SPTLC2, ANK2, LIMS3, SPAG6, MIA2, PBK,
FEZ1, ARL3, PIDD1, HOXB2, TMEM131L, LINC00473, SIGMAR1, CACNA2D4, JPH4, PPIB, VMAC, MRPL22, MXD4, SNHG3, KICS2, ABCC4, CUX2, COMMD6, SPIB, STMN1, GSDMD, KLF15, TRABD2A, CKS2, KAZN,
DEK, C7orf25, DNAJC21, ROCK1P1, SNORD81, GNL2, C21orf91-OT1, LAGE3, ARID4A, CDC6, TRIM8, HMOX1, SGSH, PRKDC, FBF1, FABP1, TIGD5, PSMD9, WDR83OS, TBCC, FOXP1, SIAH2, SNORD50A, CHTF8, SP9
